histone deacetylase activity
Macaca mulatta, Gene Ontology annotations

Removal of an acetyl group from a lysine residue in a histone.

Identifier: GO:0004407
Synonyms: histone deacetylase activity (NAD-independent)
Parent terms: is a protein lysine deacetylase activity; is a histone modifying activity
Child terms with annotated genes: histone deacetylase activity, NAD-dependent (6); histone H3K deacetylase activity (3); histone H4K deacetylase activity (3); histone deacetylase activity, hydrolytic mechanism (11)
Aspect: molecular function
Evidence codes: IBA biological aspect of ancestor; IEA electronic annotation

Genes annotated directly (5):
- HDAC9 (histone deacetylase 9): enables, IBA; IEA
- MIER1 (MIER1 transcriptional regulator): contributes to, IEA
- MIER2 (MIER family member 2): contributes to, IEA
- SIRT4 (sirtuin 4): enables, IBA
- SUDS3 (SDS3 homolog, SIN3A corepressor complex component): contributes to, IEA

Genes annotated directly: enables, IEA; IBA (7):
HDAC1 HDAC11 HDAC2 HDAC3 HDAC4 HDAC5 HDAC7

Genes annotated directly: enables, IEA (7):
HDAC6, CITED1, SIRT1, HDAC10, SIRT2, HDAC8, MTA2

Further genes annotated to more specific terms (4):
- SIRT3 (sirtuin 3)
- SIRT5 (sirtuin 5)
- SIRT6 (sirtuin 6)
- SIRT7 (sirtuin 7)
